Organism: Homo sapiens
Source: ChEA3 tissue library, fibroblast
Content: genes co-expressed with the factor in samples of this tissue

Co-expressed genes (300):
GTF2A1L, RPS12P20, ACTR10, RPS3P1, AC114760.1, RP4-591B8.2, RP11-338L22.3, KRT8P24, CTA-246H3.8, GTF2B, FTH1P26, RP11-400K9.2, AC078899.3, METTL5, SKP1, MTCO1P48, RP11-820K3.4, HMGN1P17, GABARAPL2, ATP5F1C, COMMD3, RP5-979D14.1, GUSBP6, COMMD3-BMI1, RP4-725G10.4,
INHBC, RNF7, CAPN14, RP11-113D6.10, ABITRAM, MRPL36, DUSP11, PIP4K2A, IFT43, NAA20, HSPE1-MOB4, ARF4, CCDC28B, TMEM179B, CAPZA2, RNF183, TMEM208, MORF4L2, WASHC3, NDUFV2, ZFP64P1, RP5-901A4.4, TIMM23, THAP12P7, SNORC,
ATP5PO, ARPC3, ZNF230, MYL12B, RP11-116K4.1, ZFX, PSMB5, MTCH2, RP11-553D4.2, MDH1, COPS8, NDUFV2P1, DECR1, RPL30P1, EMC4, TMEM126A, PYURF, TMEM60, PSMA5, RP11-576C2.1, USF1P1, RP11-230C9.1, TMEM265, TSPYL1, MOSPD1,
C9, EIF1B, CIAO2A, RP4-665N4.4, GNRH2, CTD-2583A14.1, RCHY1, NDUFB3, NDUFS4, SEC22B, LAMTOR5, YWHAZ, FTL, CALM2, CCDC43, PPP2R3C, RP5-1065J22.4, TCTN3, COMMD8, AC006466.5, IDH1, TMBIM4, SRP54, TXNL1, SEPTIN7,
ACOT6, DGUOK, IFT20, RP11-486B10.4, SLC38A6, RPL23AP93, PHB1P5, DAD1, RIOK2, RP11-506B6.5, RP11-748L13.2, RP11-748L13.7, SHROOM2P1, NDUFC1, SLC4A1APP2, RP11-126M14.1, RPL7P36, FDPS, RP11-216N14.10, RAB1A, DPY30, MMADHC, SNRPC, TRBV11-3, RPSAP62,
HSD17B7, YY1P2, CCDC197, RP11-64D22.1, MPV17, NDUFAB1, RPL17P43, TMEM230, GLRX3P2, PSMC1P1, RPS27P16, IFTAP, RP11-98P2.1, RP11-500M8.7, LYRM1, NENFP1, NOP10, NDUFB8, PSMB1, RP11-45J1.1, ANKRD39, C6orf62, PARK7, CHP1, TMEM14C,
PDZD11, PRR25, ECH1, IAH1, BBS7, RAB18, REXO2, PPP1CB, ATP6V1D, SNX2, OST4, RP1-179N16.3, TXNDC9, INSL6, TRMT61B, RAD17, KCNMB3P1, TBL1XR1, TTC9C, HNRNPH2, UBE4A, DUSP28, ZNF135, PSMA1, MBIP,
RAP2B, ATP6V1G1, PSMA4, RP11-611O2.3, CYP51A1, SYPL1, SAR1A, OXT, SDHD, ZNF597, RPS27P25, LSM1, COPS5, ZNF442, CFAP36, ATRAID, CFL1P7, RBM48, IL20, SF3B6, ATP5PB, ZNF613, RAP1B, GSTP1, CSNK1A1,
RPL7P43, CGRRF1, PSTK, CTD-2272D18.2, MRPL55, MORN2, RP11-974F13.1, CHMP5, DEDD, MOGAT1, MSMO1, FBXO6, OSTC, RP11-572P18.1, BMS1P12, AC115283.1, DYNLT1, CHURC1, PRPF39, CDC26, TMEM126B, ETHE1, KDELR3, RPL21P32, LSM10,
CAPZA1, ANXA2, LAMP2, PSMA6, TAF9, NDUFA12, RP11-52I18.1, MRPL22, AC010132.11, MRPS24, PGAM4, PCNP, RARS1, ATP5MC1, CDKL3, RP11-599J14.2, KRCC1, S100A11, PRDX3, SSBP1, ZFP82, SRI, CDK7, HIGD2A, PDCD10,
CCDC32, EEF1A1P26, DGAT2L6, CACNA2D3, CMC1, PSMB3, GNG5, MCTS1, METTL27, SERPINB6, COQ10B, ZNF581, TBC1D23, RP11-404O13.4, DPYSL2, LY96, SUGCT, SUB1, RWDD3, TSG101, RP11-651P23.4, C8orf76, GTF3C6, NEDD8, PSMD10,
THUMPD1, BLVRB, CLRN1, TMEM243, PSMD12, TAPBP, OAT, TRAPPC2, RP5-878I13.2, TMEM50B, PSMB6, SMIM20, BSCL2, ZNF706, STRN3, LAMTOR2, URGCP-MRPS24, AF001550.9, ACAT2, CCDC167, UQCRC1, TCEAL8, ACOX2, ATP5MK, ZC2HC1A

Transcription factor: ZNF222 (zinc finger protein 222)
